Organism: Homo sapiens
Source: CellMarker 2.0
Tissue: Lymphoid tissue
Condition: normal

Marker genes (1):
- PTPRC (protein tyrosine phosphatase receptor type C): reported as CD45; experiment (PMID 32473779)

Cell type: White blood cell, Lymphoid tissue
Cell Ontology: CL:0000738
Papers: Developmental stages of tertiary lymphoid tissue reflect local injury and inflammation in mouse and human kidneys. Kidney international 2020 (PMID 32473779)
